Organism: Drosophila melanogaster
Source: Gene Ontology annotations
Aspect: biological process
Evidence codes: IMP mutant phenotype

Genes annotated directly (1):
- Tob (Transducer of ERBB2): involved in, IMP (regulates identical protein binding; has input orb2) PMID:24523662

Further genes annotated to more specific terms (22):
- Rpt4 (Regulatory particle triple-A ATPase 4)
- chb (chromosome bows)
- Pka-C1 (Protein kinase, cAMP-dependent, catalytic subunit 1)
- nod (no distributive disjunction)
- p38b (p38b MAP kinase)
- mora (morgana)
- dia (diaphanous)
- Rpt4R (Regulatory particle triple-A ATPase 4-related)
- msps (mini spindles)
- Vrp1 (Verprolin 1)
- Whamy (WHAMM and JMY related)
- Mms19 (Mms19)
- Ssb-c31a (Single stranded-binding protein c31A)
- Mnat9 (microtubule-associated Nat9)
- mv (mauve)
- Jupiter (jupiter)
- Su(var)205 (Suppressor of variegation 205)
- ringer (ringmaker)
- sals (sarcomere length short)
- DAAM (Dishevelled Associated Activator of Morphogenesis)
- IRSp53 (Insulin receptor substrate 53 kDa)
- Exd2 (Exonuclease 3'-5' domain-containing 2)

GO term: positive regulation of protein-containing complex assembly
Any process that activates or increases the frequency, rate or extent of protein complex assembly.
Identifier: GO:0031334
Synonyms: up regulation of protein complex assembly; up-regulation of protein complex assembly; upregulation of protein complex assembly
Parent terms: is a regulation of protein-containing complex assembly; is a positive regulation of cellular component biogenesis; is a positive regulation of cellular component organization
Regulates: positively regulates protein-containing complex assembly
Child terms with annotated genes: positive regulation of protein polymerization (16); positive regulation of RNA polymerase II transcription preinitiation complex assembly (3); positive regulation of formation of translation preinitiation complex (1); positive regulation of FACT complex assembly (1); positive regulation of Atg1/ULK1 kinase complex assembly (1)
